Organism: Homo sapiens
Source: Rat Genome Database disease ontology annotations
Evidence codes: EXP inferred from experiment; IAGP association of genotype and phenotype; ISO sequence orthology; ISS sequence or structural similarity

Genes annotated directly (3):
- GALC (galactosylceramidase): EXP from CTD; IAGP from ClinVar; IAGP from OMIM; 43 more
- LOC130056217: IAGP from ClinVar PMID:10234611
- PSAP (prosaposin): IAGP from ClinVar PMID:25741868; ISS from MouseDO

Disease: Krabbe disease
An autosomal recessive metabolic disorder caused by a deficiency of GALACTOSYLCERAMIDASE leading to intralysosomal accumulation of galactolipids such as GALACTOSYLCERAMIDES and PSYCHOSINE. It is characterized by demyelination associated with large multinucleated globoid cells, predominantly involving the white matter of the central nervous system. The loss of MYELIN disrupts normal conduction of nerve impulses.
Identifier: DOID:10587
Synonyms: beta galactocerebrosidase deficiency; classic globoid cell leukodystrophy; Diffuse Globoid Body Sclerosis; Early Onset Globoid Cell Leukodystrophy; galactocerebrosidase deficiencies; Galactocerebrosidase Deficiency
Parent terms: is a sphingolipidosis; is a Hereditary Central Nervous System Demyelinating Diseases
Child terms with annotated genes: Atypical Krabbe Disease due to Saposin A Deficiency (1)
